microRNA set: positive regulation of exosomal secretion (GO:1903543)
Species: Homo sapiens
Database: miEAA, GO Annotations indirect mature

microRNAs (267):
hsa-let-7b-5p, hsa-let-7e-5p, hsa-miR-1-3p, hsa-miR-103a-3p, hsa-miR-106a-5p, hsa-miR-106b-5p, hsa-miR-107, hsa-miR-10b-5p, hsa-miR-1185-5p, hsa-miR-1224-3p, hsa-miR-124-3p, hsa-miR-1249-5p, hsa-miR-125a-3p, hsa-miR-125a-5p, hsa-miR-125b-5p, hsa-miR-1260a, hsa-miR-1260b, hsa-miR-1264, hsa-miR-1277-3p, hsa-miR-1277-5p, hsa-miR-128-3p, hsa-miR-1286, hsa-miR-1290, hsa-miR-1303, hsa-miR-130b-3p,
hsa-miR-130b-5p, hsa-miR-1321, hsa-miR-142-3p, hsa-miR-143-3p, hsa-miR-149-3p, hsa-miR-149-5p, hsa-miR-155-5p, hsa-miR-15a-5p, hsa-miR-15b-5p, hsa-miR-16-5p, hsa-miR-17-5p, hsa-miR-181a-2-3p, hsa-miR-181a-5p, hsa-miR-181b-5p, hsa-miR-181c-5p, hsa-miR-181d-5p, hsa-miR-1827, hsa-miR-186-5p, hsa-miR-18a-5p, hsa-miR-190a-3p, hsa-miR-192-5p, hsa-miR-193b-3p, hsa-miR-195-5p, hsa-miR-19a-3p, hsa-miR-19b-3p,
hsa-miR-20a-5p, hsa-miR-20b-5p, hsa-miR-215-5p, hsa-miR-216a-3p, hsa-miR-216b-3p, hsa-miR-221-5p, hsa-miR-2278, hsa-miR-2355-3p, hsa-miR-23a-3p, hsa-miR-23b-3p, hsa-miR-24-3p, hsa-miR-25-3p, hsa-miR-26a-5p, hsa-miR-26b-5p, hsa-miR-27a-3p, hsa-miR-2909, hsa-miR-296-5p, hsa-miR-299-3p, hsa-miR-29b-3p, hsa-miR-302a-3p, hsa-miR-30a-5p, hsa-miR-31-5p, hsa-miR-3119, hsa-miR-3124-5p, hsa-miR-3125,
hsa-miR-3153, hsa-miR-3167, hsa-miR-3173-3p, hsa-miR-3189-5p, hsa-miR-32-3p, hsa-miR-32-5p, hsa-miR-3202, hsa-miR-324-3p, hsa-miR-329-3p, hsa-miR-331-3p, hsa-miR-339-5p, hsa-miR-33a-5p, hsa-miR-3612, hsa-miR-3614-3p, hsa-miR-3616-5p, hsa-miR-3617-5p, hsa-miR-362-3p, hsa-miR-363-3p, hsa-miR-3668, hsa-miR-367-3p, hsa-miR-3675-3p, hsa-miR-3679-5p, hsa-miR-3681-3p, hsa-miR-370-3p, hsa-miR-3714,
hsa-miR-375-3p, hsa-miR-376a-2-5p, hsa-miR-3916, hsa-miR-3934-5p, hsa-miR-3935, hsa-miR-3940-5p, hsa-miR-3941, hsa-miR-3942-5p, hsa-miR-409-3p, hsa-miR-423-3p, hsa-miR-424-5p, hsa-miR-4252, hsa-miR-4270, hsa-miR-4278, hsa-miR-4310, hsa-miR-4437, hsa-miR-4441, hsa-miR-4476, hsa-miR-4480, hsa-miR-4493, hsa-miR-449b-3p, hsa-miR-4507, hsa-miR-4510, hsa-miR-4519, hsa-miR-455-3p,
hsa-miR-4635, hsa-miR-4668-3p, hsa-miR-4668-5p, hsa-miR-4670-3p, hsa-miR-4676-5p, hsa-miR-4691-3p, hsa-miR-4703-5p, hsa-miR-4714-3p, hsa-miR-4717-5p, hsa-miR-4724-3p, hsa-miR-4728-5p, hsa-miR-4733-3p, hsa-miR-4739, hsa-miR-4753-3p, hsa-miR-4753-5p, hsa-miR-4756-3p, hsa-miR-4756-5p, hsa-miR-4758-3p, hsa-miR-4768-3p, hsa-miR-4769-3p, hsa-miR-4775, hsa-miR-4778-3p, hsa-miR-4779, hsa-miR-4789-3p, hsa-miR-4789-5p,
hsa-miR-4797-5p, hsa-miR-488-3p, hsa-miR-494-3p, hsa-miR-497-5p, hsa-miR-4999-3p, hsa-miR-5004-5p, hsa-miR-500a-3p, hsa-miR-500b-3p, hsa-miR-5011-5p, hsa-miR-5094, hsa-miR-511-3p, hsa-miR-5186, hsa-miR-5197-3p, hsa-miR-519a-3p, hsa-miR-519b-3p, hsa-miR-519c-3p, hsa-miR-519d-3p, hsa-miR-526b-3p, hsa-miR-526b-5p, hsa-miR-532-3p, hsa-miR-548ac, hsa-miR-548an, hsa-miR-548as-3p, hsa-miR-548au-3p, hsa-miR-548bb-3p,
hsa-miR-548d-3p, hsa-miR-548e-5p, hsa-miR-548h-3p, hsa-miR-548m, hsa-miR-548z, hsa-miR-5580-5p, hsa-miR-5582-5p, hsa-miR-5590-5p, hsa-miR-561-5p, hsa-miR-5681a, hsa-miR-5699-5p, hsa-miR-573, hsa-miR-575, hsa-miR-578, hsa-miR-587, hsa-miR-603, hsa-miR-6077, hsa-miR-6127, hsa-miR-6129, hsa-miR-6130, hsa-miR-6133, hsa-miR-615-3p, hsa-miR-629-5p, hsa-miR-641, hsa-miR-6499-3p,
hsa-miR-650, hsa-miR-6509-3p, hsa-miR-652-5p, hsa-miR-665, hsa-miR-6730-5p, hsa-miR-6732-3p, hsa-miR-6733-3p, hsa-miR-6733-5p, hsa-miR-6739-5p, hsa-miR-6740-3p, hsa-miR-6748-5p, hsa-miR-6754-5p, hsa-miR-6759-5p, hsa-miR-676-3p, hsa-miR-6780a-3p, hsa-miR-6783-5p, hsa-miR-6785-5p, hsa-miR-6789-5p, hsa-miR-6793-5p, hsa-miR-6797-5p, hsa-miR-6808-5p, hsa-miR-6817-5p, hsa-miR-6824-5p, hsa-miR-6830-5p, hsa-miR-6831-3p,
hsa-miR-6835-5p, hsa-miR-6838-5p, hsa-miR-6839-3p, hsa-miR-6847-3p, hsa-miR-6847-5p, hsa-miR-6854-3p, hsa-miR-6859-5p, hsa-miR-6868-5p, hsa-miR-6876-5p, hsa-miR-6881-3p, hsa-miR-6881-5p, hsa-miR-6882-3p, hsa-miR-6883-5p, hsa-miR-6891-5p, hsa-miR-6893-3p, hsa-miR-6893-5p, hsa-miR-7-5p, hsa-miR-7106-5p, hsa-miR-7111-3p, hsa-miR-7157-5p, hsa-miR-7515, hsa-miR-760, hsa-miR-764, hsa-miR-766-5p, hsa-miR-7845-5p,
hsa-miR-7974, hsa-miR-8065, hsa-miR-8073, hsa-miR-8485, hsa-miR-873-5p, hsa-miR-876-5p, hsa-miR-877-3p, hsa-miR-877-5p, hsa-miR-885-5p, hsa-miR-9-5p, hsa-miR-92a-3p, hsa-miR-92b-3p, hsa-miR-93-5p, hsa-miR-935, hsa-miR-936, hsa-miR-940, hsa-miR-944
